# response to nitric oxide (GO:0071731)

Organism: Mus musculus
Source: miEAA, GO Annotations indirect mature

microRNAs (16):
mmu-miR-497a-5p mmu-miR-15b-5p mmu-miR-1907 mmu-miR-16-5p mmu-miR-202-3p mmu-miR-883a-5p mmu-miR-761 mmu-miR-1190 mmu-miR-322-5p mmu-miR-15a-5p mmu-miR-1968-5p mmu-miR-20a-5p mmu-miR-1906 mmu-miR-214-3p mmu-miR-17-5p mmu-miR-195a-5p
